Organism: Homo sapiens
Source: ChEA3 tissue library, lung
Content: genes co-expressed with the factor in samples of this tissue

Co-expressed genes (300):
DDX55, ATMIN, GOLGA1, CPSF3, TTC13, CEP120, ZMYM1, PMS1, ZNF90P1, TRMT1L, R3HCC1L, CCDC163, ACBD5, YTHDC2, ASB7, INTS8, SEC31B, PROX2, ZBTB11, ZNF146, MAP2K6, ELP1, RAB5A, INTS2, AP3M1,
RP4-583P15.15, CEP57, KDM4C, HPS3, NCOA3, HTR5BP, DCAF17, ZBTB24, ATAD1, MED14, IST1, ATRX, CEP290, ARID4B, PRDM10, ELP3, ZMYND8, SUCLG2, RAPGEF6, NEDD1, LHCGR, MSI2, MLH1, SEC24B, RFX7,
ZNF420, ZNF41, OFD1, UHRF2, EPM2AIP1, PLPP6, INTS14, RP5-1047A19.6, BTAF1, USP16, TENT2, RESF1, SPIN2A, HARS2, KDM6A, NOL8, POLR3F, RP11-525G12.1, ZNF641, RP11-460I13.6, EIF2S3, MYNN, CSNK1G3, GAPDHP47, SUB1P1,
LBR, TATDN3, PAPOLA, RP11-248J23.5, MIER3, ZNF507, CWC22, CHIC1, RNF19A, OGT, ZBTB1, TXLNG, WASHC4, CBFB, RPL21P104, MTND4P6, RPL3P10, CAPN7, SMC3, BUB3, EIF2S2P5, SARDH, GPBP1, PIAS1, CARNMT1,
GPRIN3, RBM12, ZNF14, FNDC9, MTND4P32, RAD50, RP11-82H13.2, AP3M2, KIF21A, CASP8, RBM22, PPP2R5C, DDX41, MED28P1, ANAPC4, SFXN1, INTS7, IMPA1, GPR132, BRD7, SLC38A1, CEP170P1, FRG1CP, CYRIB, MTND1P32,
HSPD1P7, PRSS3P4, RPL17P3, NHS, AC011933.2, TRMT13, KIAA0753, ATF7IP, SF3B1, ERCC5, RASGRP1, MIS12, NSMAF, ZNF195, DCK, METTL3, CTD-2620I22.2, HELZ, LTN1, RASA2, RP3-476K8.4, SMG1P2, NCOR1P3, SMARCE1P2, PPWD1,
FAM199X, CTD-2552B11.3, CTD-2647E9.1, ZNF84, SYNRG, RABEP1, ZFR, RPS7P12, THOC2, MRFAP1L1, AGA, TAF9B, WDCP, EXOC6, AGTPBP1, DPP8, RP3-393E18.1, RP11-851M3.1, MSH3, TRGV10, ZNF708, CDC73, PPP1R12A, PTPN4, CNTRL,
CEP350, MTNAP1, OGA, PCED1B, ALKBH8, RP11-801G16.2, RP11-26H16.1, NACA2, PLRG1, MTX3, GPR75-ASB3, RP11-438J1.1, TRUB1, BORA, TCERG1, PHF3, AUH, RP11-471B18.1, UBA6, CDC37L1, RP11-718B12.1, EMB, UFL1, U2SURP, DMTF1,
PDE7A, RP11-10L12.1, RP11-69M1.4, RP11-296A16.1, AGK, ZNF207, RP1-145M24.1, PPP4R3A, MTIF2, SH3KBP1, METTL4, ARHGAP12, RDH14, ZNF800, ASPH, RP11-507E23.1, HEATR6, PRPF3, TTI1, RP11-75L1.2, CHD1, STAT4, DCAF1, CCDC112, ZBTB39,
CCNH, CYFIP2, GCC2, RFWD3, LNPEP, PHF8, ZNF449, AP000351.13, NCBP1, BTBD1, SF3B3, KB-1125A3.13, RP11-72I2.1, CBLB, UBE2V1P9, PAQR6, ACTMAP, ZFX, CRNKL1, NADK2, SMC5, HMGN2P9, RP11-75A9.3, RP11-639E23.1, LDAH,
RP11-288G3.3, ANKRD61, PTPRC, JADE1, ZNF335, SLF1, TOMM20P2, CYB5B, RIF1, TBL1X, GLE1, EBLN2, PTGES3P3, RP11-819M15.2, UBQLN1, RBM12B, RPL26, HSPD1P1, POC5, SFMBT1, HEATR1, TVP23C-CDRT4, SPIN3, MBOAT2, KDM3A,
ZNF45, EOMES, ZNF281, RP1-273G13.2, TRMT2B, SLTM, MAK16, RSAD1, CIRSR, SBNO1, NSD3, PSME3IP1, BDP1, PWWP2A, PARP8, GCFC2, SMCHD1, NKTR, FBXO38, MASP2, TOPORS, JAKMIP1, LARS1, ASS1P12, SLC7A6OS

Transcription factor: ZNF182 (zinc finger protein 182)
